Organism: Rattus norvegicus
Source: SMPDB, Enrichment Map gene sets
Note: members projected from human orthologs

Genes (27):
- Atp1a1 (ATPase Na+/K+ transporting subunit alpha 1)
- Grin1 (glutamate ionotropic receptor NMDA type subunit 1)
- Slc6a2 (solute carrier family 6 member 2)
- Adra1a (adrenoceptor alpha 1A)
- Slc6a4 (solute carrier family 6 member 4)
- Drd1 (dopamine receptor D1)
- Fxyd2 (FXYD domain-containing ion transport regulator 2)
- Cacna2d2 (calcium voltage-gated channel auxiliary subunit alpha2delta 2)
- Oprm1 (opioid receptor, mu 1)
- Scn10a (sodium voltage-gated channel alpha subunit 10)
- Atp1b1 (ATPase Na+/K+ transporting subunit beta 1)
- Atp1b3 (ATPase Na+/K+ transporting subunit beta 3)
- Atp1a2 (ATPase Na+/K+ transporting subunit alpha 2)
- Grin2a (glutamate ionotropic receptor NMDA type subunit 2A)
- Cacna1a (calcium voltage-gated channel subunit alpha1 A)
- Chrnb2 (cholinergic receptor nicotinic beta 2 subunit)
- Atp1a3 (ATPase Na+/K+ transporting subunit alpha 3)
- Slc6a3 (solute carrier family 6 member 3)
- Cacnb1 (calcium voltage-gated channel auxiliary subunit beta 1)
- Atp1a4 (ATPase Na+/K+ transporting subunit alpha 4)
- Atp1b2 (ATPase Na+/K+ transporting subunit beta 2)
- Kcnd2 (potassium voltage-gated channel subfamily D member 2)
- Pomc (proopiomelanocortin)
- Htr1a (5-hydroxytryptamine receptor 1A)
- Scn1b (sodium voltage-gated channel beta subunit 1)
- Chrna4 (cholinergic receptor nicotinic alpha 4 subunit)
- Pcsk2 (proprotein convertase subtilisin/kexin type 2)

Pathway: Naloxone Action Pathway
Identifier: SMP0000688
